Disease: Multiple Exostoses Type II
Species: Rattus norvegicus
Database: Rat Genome Database disease ontology annotations
Description: Hereditary multiple exostoses is an autosomal dominant disorder characterized by multiple exostoses most commonly arising from the juxtaepiphyseal region of the long bones. Multiple hereditary exostoses type II (EXT2) is caused by heterozygous mutation in the gene encoding exostosin-2 (EXT2) on chromosome 11p11. (OMIM)
Identifier: DOID:9003693
Synonyms: EXT2; hereditary multiple exostoses 2; multiple exostoses type 2
Parent terms: is a hereditary multiple exostoses
Evidence codes: ISO sequence orthology

Genes annotated directly (1):
- Ext2 (exostosin glycosyltransferase 2): ISO from OMIM; ISO from ClinVar PMID:10480354
